# vestibular hair cell degeneration

Organism: Mus musculus
Source: Mouse Genome Informatics, Mammalian Phenotype annotations of single-gene genotypes

degeneration or loss of the sensory epithelial cells of the maculae and cristae of the membranous labyrinth of the inner ear which are normally in synaptic contact with the vestibular nerve

Genes whose perturbation gives this phenotype (16):
- Ap1g1 (adaptor protein complex AP-1, gamma 1 subunit): Ap1g1<fgt>/Ap1g1<fgt> PMID:27090238
- Clic5 (chloride intracellular channel 5): Clic5<jbg>/Clic5<jbg> PMID:17021174
- Espn (espin): Espn<je>/Espn<je>
- Grxcr1 (glutaredoxin, cysteine rich 1): Grxcr1<pi-tde>/Grxcr1<pi-tde> PMID:12405956
- Kcne1 (potassium voltage-gated channel, Isk-related subfamily, member 1): Kcne1<tm1Sfh>/Kcne1<tm1Sfh> PMID:11223304
- Kcnj10 (potassium inwardly-rectifying channel, subfamily J, member 10): Kcnj10<tm1Lst>/Kcnj10<tm1Lst> PMID:12618319
- Kit (Kit proto-oncogene receptor tyrosine kinase): Kit<W-v>/Kit<W-v> PMID:5473311
- mix: mix/mix<+> PMID:11718241
- Myo6 (myosin VI): Myo6<Mhdatlc>/Myo6<+> PMID:10900098; Myo6<sv>/Myo6<sv> PMID:5980120; Myo6<chl>/Myo6<chl> PMID:23485424
- Pcdh15 (protocadherin 15): Pcdh15<av-3J>/Pcdh15<av-3J> PMID:15952048; Pcdh15<av-Tg2742Rpw>/Pcdh15<av-Tg2742Rpw> PMID:15952048
- Pou4f3 (POU domain, class 4, transcription factor 3): Pou4f3<tm1Xia>/Pou4f3<tm1Xia> PMID:9256502
- Slc26a4 (solute carrier family 26, member 4): Slc26a4<tm1.1Dontu>/Slc26a4<tm1.1Dontu> PMID:21811566
- Tmprss3 (transmembrane protease, serine 3): Tmprss3<m1Ingm>/Tmprss3<m1Ingm> PMID:21454591
- Ush1c (USH1 protein network component harmonin): Ush1c<dfcr-2J>/Ush1c<dfcr-2J> PMID:14519688; Ush1c<dfcr>/Ush1c<dfcr> PMID:14519688
- Ush1g (USH1 protein network component sans): Ush1g<js-seal>/Ush1g<js-seal> PMID:1927362
- Wfs1 (wolframin ER transmembrane glycoprotein): Wfs1<tm1.1Bedel>/Wfs1<tm1.1Bedel> PMID:37386014

Identifier: MP:0004324
Parent terms: is a abnormal vestibular hair cell morphology; is a neuron degeneration
